Organism: Homo sapiens
Source: ChEA3 tissue library, circulatory
Content: genes co-expressed with the factor in samples of this tissue

Co-expressed genes (300):
SLC25A48, APOOL, SLITRK2, GJD2, EEF1A1P31, RP5-928E24.4, MYO3B, AMER3, HMGN2P17, RP11-113I24.1, RP1-296G17.3, ZNF688, SLC60A2P1, ABC13-47656900H15.1, LYPD4, CRB1, AC013474.4, RP11-492D6.3, MIX23, RP11-154D6.2, Z97634.3, RP13-93L13.2, BICDL2, RP11-354K4.1, OR9Q1,
AC006509.7, CIROZ, KB-1980E6.2, GRM3, CTD-2369P2.10, UBTFL9, AC073055.2, LIN52, LLNLF-187D8.1, GGT6, PDZD7, ARID3A, ARHGEF26, PCDHA5, MARCHF6, HTATSF1P1, ARX, RPS13P2, NEK8, GCM1, RP11-629F19.1, LRRC4C, ZNF99, NOG, UBTFL11,
UNGP1, ANKRD36BP1, CNEP1R1, ADD2, WDR36, DCD, PPIL6, HNF4A, MIXL1, RIC8B, AC091493.1, SYT12, IFNL3P1, AC004386.4, OR51E2, TBX6, TTC22, SENP7, ZDHHC8BP, PLD5, SLC35F1, PCDHB1, NMD3, KCNG4, RIPPLY3,
PPM1N, ZNF280B, RP11-15G8.1, GBP1P1, RPS3AP46, CNOT7, METTL2A, NUTF2, PCNX2, PDGFA, CELF5, BTN3A2, SCYL3, ASIC2, TTLL2, CACNA1E, TBR1, KAT7, AC013470.8, CNOT9, SLC17A8, PNPLA1, KLHDC7A, HOMER2, STK31,
FAM124A, DLX6, SLC7A9, CRIPT, G6PC2, AC002429.5, RP1-190J20.2, FFAR2, PLAG1, RP11-480I12.9, EIF5AP2, OPRK1, PER2, TCF24, CICP27, RP11-401N16.2, MTHFD2P1, THRB, ADAM29, ADH6, ELAVL3, ABC7-42418200C9.1, CCNB3P1, DPP6, TBXA2R,
TTC39C, PATJ, LCMT2, SLC3A1, IQCN, LDLRAD1, ARHGAP44, NKX3-1, GRIN2A, FAM110D, ASB8, CNDP1, CTC-479C5.12, LRTM1, ARF6, SLC25A45, ITPRIPL1, CHST5, PAN3, ANKS1B, FZD5, DCLRE1C, AARS1P1, ABC12-47043100G14.2, ABHD17AP7,
AC003958.6, AC004062.2, AC004866.1, AC005040.3, AC005042.1, AC005176.1, AC005176.3, AC005178.1, AC005626.3, AC005741.2, AC005777.3, AC005794.1, AC006070.12, AC006133.7, AC006328.1, AC006328.9, AC006335.10, AC006390.4, AC006499.9, AC007115.3, AC007322.1, AC007322.3, AC007322.5, AC007742.3, AC007967.2,
AC007967.4, AC008622.1, AC008641.1, AC008984.7, AC009161.1, LINC03052, AC009237.6, AC009477.7, AC009480.4, AC009491.1, AC009892.2, AC009947.5, AC009969.1, AC010086.5, AC010141.1, AC010141.6, AC010141.8, AC010154.2, AC010518.2, AC010518.3, AC011233.2, AC011380.1, AC012005.2, AC012075.1, AC012363.1,
AC013410.2, AC013442.1, AC015818.6, AC016734.1, AC018696.4, AC018880.1, AC018902.1, AC019185.3, AC022210.1, AC023274.4, AC023274.6, AC024082.3, AC026449.1, AC027124.2, AC027124.3, AC053503.2, AC055866.1, AC062016.3, AC063956.1, AC063956.2, AC068287.1, AC069499.1, AC073130.2, AC073464.6, AC078974.2,
AC087499.8, AC087651.1, AC090955.5, AC091069.1, AC091304.1, AC092170.1, AC092601.1, AC092628.3, AC097463.2, AC097499.2, AC098784.1, AC103563.3, AC103563.6, AC104581.1, AC105009.1, AC106901.1, AC112719.1, AC114755.2, AC126407.1, AC127391.3, AC133104.2, AC136616.3, AC137675.1, AC138623.1, AC171558.2,
ADAM20P3, AF196972.10, AF228730.5, AF238380.8, AGPAT5P1, AL031601.4, AL049872.1, AL135842.1, AL138751.1, AL158839.1, AL162426.1, AL356135.1, AL591704.7, AL645922.1, AP000244.11, AP000350.8, AP000567.27, AP000648.3, AP000705.6, AP000859.4, AP001506.1, AP001888.1, AP006294.2, AP1B1P2, APOOP3,
ARAFP1, ARAFP2, ARAFP3, ARL2BPP7, ARL2BPP8, ARL5AP1, ATP5MC1P8, ATP6V0E1P4, B3GNT2P1, BCRP9, BNIP3P31, BOD1P2, BOLA3P1, BPY2DP, BRD9P1, BRK1P2, BRWD1P1, BRWD1P2, BTBD7P2, BTG4P1, BUB1P1, C1QL1P1, CDRT15P5, C2orf69P4, CALML5

Transcription factor: SIX3 (SIX homeobox 3)
